Compound: PD133288
Species: Homo sapiens
Database: Probes & Drugs

Targets (6):
- ADRB1 (adrenoceptor beta 1): cellular pActivity 7.24
- ADRB2 (adrenoceptor beta 2): cellular pActivity 6.92
- DRD1 (dopamine receptor D1): cellular pActivity 6.05
- DRD2 (dopamine receptor D2): cellular pActivity 6.37
- DRD3 (dopamine receptor D3): cellular pActivity 5.66
- DRD4 (dopamine receptor D4): cellular pActivity 6.52
